GAD Gene-Disease Associations
Organism: Homo sapiens
Source: Harmonizome
Gene-disease associations curated from genetic association studies

gvhd: IL10, TNF
complete androgen insensitivity: AR
  disease cluster belonging to disease group other (Genetic Association Database)
cognition: COMT
  Intellectual or mental process whereby an organism becomes aware of or obtains knowledge. (Experimental Factor Ontology, EFO_0003925)
glomerulonephritis membranous; glomerulonephritis, membranous: GSTM1, HLA-DQA1, IL6, NAT2, PLA2R1, TNF
  disease cluster belonging to disease group renal (Genetic Association Database)
amlodipine: CYP3A4, CYP3A5
  A fully substituted dialkyl 1,4-dihydropyridine-3,5-dicarboxylate derivative, which is used for the treatment of hypertension, chronic stable angina and confirmed or suspected vasospastic angina. (Chemical Entities of Biological Interest Ontology, CHEBI_2668)
duarte galactosemia: GALT
  disease cluster belonging to disease group other (Genetic Association Database)
hyperlipidemias; hypertriglyceridemia: ACACA
  disease cluster belonging to disease group metabolic (Genetic Association Database)
arylsulfatase a pseudodeficiency: ATP7B
loratadine pharmacokinetics: CYP2D6, CYP3A4
  disease cluster belonging to disease group pharmacogenomic (Genetic Association Database)
glyburide pharmacokinetics: CYP2C19, CYP2C9
  disease cluster belonging to disease group metabolic (Genetic Association Database)
power athlete status: ACTN3
  disease cluster belonging to disease group other (Genetic Association Database)
cicatrization; vesico-ureteral reflux; vesicoureteral reflux: ACE, TGFB1
  disease cluster belonging to disease group unknown (Genetic Association Database)
aplastic anaemia: TERT
  disease cluster belonging to disease group hematological (Genetic Association Database)
vaginosis, bacterial: CRH, CRHBP, CRHR1, CRHR2, TLR2, TLR4
chlamydia: CD14, HLA-DQB1, HLA-DRB1, IL10, TLR2, TLR4
spermatogenic impairment: TSSK6
  disease cluster belonging to disease group reproduction (Genetic Association Database)
sarcoidosis; syndrome: CCR2, CIITA, HLA-DRB1
  disease cluster belonging to disease group immune (Genetic Association Database)
bronchial hyperreactivity; hypersensitivity, immediate: FGFR1, FGFR2, FGFR4, FLT1, TGFBR3
  disease cluster belonging to disease group unknown (Genetic Association Database)
tetralogy of fallot: JAG1, NKX2-5, NOTCH1, TBX1
  OMIM mapping confirmed by DO. [LS]. (Human Disease Ontology, DOID_6419)
genital herpes; herpes genitalis; stomatitis, herpetic: APOE
  disease cluster belonging to disease group unknown (Genetic Association Database)
reflux nephropathy: ACE
  disease cluster belonging to disease group other (Genetic Association Database)
metoprolol: CYP2D6
  A propanolamine that is 1-(propan-2-ylamino)propan-2-ol substituted by a 4-(2-methoxyethyl)phenoxy group at position 1. (Chemical Entities of Biological Interest Ontology, CHEBI_6904)
phenylthiocarbamide sensitivity: TAS2R38
  disease cluster belonging to disease group normalvariation (Genetic Association Database)
sars-coronavirus: CXCL10, FGL2, HMOX1
  disease cluster belonging to disease group infection (Genetic Association Database)
erythema nodosum; leprosy; leprosy, lepromatous: NOD2
  disease cluster belonging to disease group unknown (Genetic Association Database)
coal workers pneumoconiosis: IL1A, IL1B, IL1RN, TNF
sle: HLA-DRB1, ITGB3
  disease cluster belonging to disease group immune (Genetic Association Database)
clinicopathological features: TP53
  disease cluster belonging to disease group cancer (Genetic Association Database)
astigmatism: KCNE3, PDGFRA, PRRX2, SUCLG2
  Unequal curvature of the refractive surfaces of the eye. Thus a point source of light cannot be brought to a point focus on the retina but is spread over a more or less diffuse area. This results from the radius of curvature in one plane being longer or shorter than the radius at right angles to it. (Dorland, 27th ed). (Experimental Factor Ontology, EFO_0004222)
cholestasis, intrahepatic; pregnancy complications: ABCB11, ABCB4, ABCC2, CYP1A1, CYP1B1, HLA-G
  disease cluster belonging to disease group metabolic (Genetic Association Database)
